# ascorbic acid

Organism: Homo sapiens
Source: DSigDB
Evidence: ChEMBL activity

Targets (1):
- EHMT2 (euchromatic histone lysine methyltransferase 2): Potency 12589.3 nM
